Organism: Canis lupus familiaris
Source: Gene Ontology annotations
Aspect: molecular function
Evidence codes: IEA electronic annotation

Genes annotated directly (3):
- BLM (BLM RecQ like helicase): enables, IEA
- RECQL (RecQ like helicase): enables, IEA
- RECQL4 (RecQ like helicase 4): enables, IEA

Further genes annotated to more specific terms (4):
ZRANB3, SMARCAL1, RAD54L, TP53

GO term: DNA/DNA annealing activity
An activity that facilitates the formation of a complementary double-stranded DNA molecule.
Identifier: GO:1990814
Synonyms: DNA reannealing activity
Parent terms: is a single-stranded DNA binding; is a catalytic activity, acting on DNA; is a annealing activity
Child terms with annotated genes: ATP-dependent DNA/DNA annealing activity (4)
